# starch granule initiation

Organism: Arabidopsis thaliana
Source: Gene Ontology annotations
Aspect: biological process
Evidence codes: IBA biological aspect of ancestor; IMP mutant phenotype

The sequence of events that initiates (or primes) the synthesis of semi-crystalline starch granules within photosynthetic chloroplasts or non-photosynthetic amyloplasts.

Genes annotated directly (2):
- AT5G65685 (UDP-Glycosyltransferase superfamily protein): acts upstream of or within, IMP PMID:32471861 | involved in, IBA
- SS4 (starch synthase 4): involved in, IBA

Identifier: GO:0062052
Parent terms: is a starch biosynthetic process
